Organism: Homo sapiens
Source: Enrichr library PFOCR Pathways 2023
Set type: genes read from a pathway figure of a published paper
Resource: https://pfocr.wikipathways.org/

Genes (11):
- ATM (ATM serine/threonine kinase)
- ATR (ATR checkpoint kinase)
- BAX (BCL2 associated X, apoptosis regulator)
- BCL2 (BCL2 apoptosis regulator)
- BCR (BCR activator of RhoGEF and GTPase)
- CD19 (CD19 molecule)
- CDKN2A (cyclin dependent kinase inhibitor 2A)
- MAK (male germ cell associated kinase)
- MCL1 (MCL1 apoptosis regulator, BCL2 family member)
- MDM2 (MDM2 proto-oncogene)
- MYC (MYC proto-oncogene, bHLH transcription factor)

Gene list: PMC7760867 F1
Study: PMC7760867
